Kinase: IRAK1/Irak1
Species: Mus musculus
Database: PTMsigDB
Category: kinase substrate sites curated by PhosphoSitePlus

Substrates and sites (2):
- Irak1bp1 (interleukin-1 receptor-associated kinase 1 binding protein 1): S234; S63; T236; T246; S61; S55; S241
- Stat3 (signal transducer and activator of transcription 3): S727
